Organism: Homo sapiens
Source: DSigDB
Evidence: ChEMBL activity

Targets (1):
- ALOX15 (arachidonate 15-lipoxygenase): Potency 125.9 nM

Compound: CUMENE HYDROPEROXIDE
